# hEGF

Organism: Homo sapiens
Source: Enrichr library Pfam Domains 2019
Set type: genes whose proteins contain a domain or belong to a family
Resource: https://pfam.xfam.org/

Genes (28):
SLIT2, DLL1, CRB2, JAG1, MEGF11, NOTCH2, DLK2, DNER, NOTCH4, EYS, SNED1, CELSR2, WIF1, SLIT1, SVEP1, CRB1, JAG2, MEGF6, NOTCH3, NOTCH1, GAS6, LTBP4, EDIL3, DLL3, MEGF10,
FBN3, FBN2, LTBP3
